intracellular glucose homeostasis
Homo sapiens, Harmonizome dataset GO Biological Process Annotations 2023

A cellular homeostatic process involved in the maintenance of an internal steady state of glucose within a cell or between a cell and its external environment. (Gene Ontology, GO_0001678)

Link: http://amigo.geneontology.org/amigo/term/GO_0001678
Set type: biological process
Association: gene-biological process associations from curated gene annotations
Measurement: association by literature curation

Genes (44):
- ADCY8 (adenylate cyclase 8)
- CARTPT (CART prepropeptide)
- CYP7A1 (cytochrome P450 family 7 subfamily A member 1)
- ERN1 (endoplasmic reticulum to nucleus signaling 1)
- FOXA3 (forkhead box A3)
- FOXK1 (forkhead box K1)
- FOXK2 (forkhead box K2)
- FOXO1 (forkhead box O1)
- GAS6 (growth arrest specific 6)
- GCK (glucokinase)
- GPER1 (G protein-coupled estrogen receptor 1)
- HIF1A (hypoxia inducible factor 1 subunit alpha)
- HK1 (hexokinase 1)
- HK2 (hexokinase 2)
- HK3 (hexokinase 3)
- HKDC1 (hexokinase domain containing 1)
- IGF1R (insulin like growth factor 1 receptor)
- KCNB1 (potassium voltage-gated channel subfamily B member 1)
- LIN28A (lin-28 RNA binding posttranscriptional regulator A)
- LRRC8A (leucine rich repeat containing 8 VRAC subunit A)
- LRRC8D (leucine rich repeat containing 8 VRAC subunit D)
- NGFR (nerve growth factor receptor)
- NR1D1 (nuclear receptor subfamily 1 group D member 1)
- NUCKS1 (nuclear casein kinase and cyclin dependent kinase substrate 1)
- PAX2 (paired box 2)
- PCK1 (phosphoenolpyruvate carboxykinase 1)
- PCK2 (phosphoenolpyruvate carboxykinase 2, mitochondrial)
- PDK3 (pyruvate dehydrogenase kinase 3)
- PIK3R1 (phosphoinositide-3-kinase regulatory subunit 1)
- PIK3R2 (phosphoinositide-3-kinase regulatory subunit 2)
- PPARGC1A (PPARG coactivator 1 alpha)
- PRKAA1 (protein kinase AMP-activated catalytic subunit alpha 1)
- PRKAA2 (protein kinase AMP-activated catalytic subunit alpha 2)
- PRKACA (protein kinase cAMP-activated catalytic subunit alpha)
- RACK1 (receptor for activated C kinase 1)
- SIRT1 (sirtuin 1)
- SLC39A14 (solute carrier family 39 member 14)
- SOX4 (SRY-box transcription factor 4)
- TRA2B (transformer 2 beta homolog)
- UCP2 (uncoupling protein 2)
- UNC13B (unc-13 homolog B)
- XBP1 (X-box binding protein 1)
- ZBTB20 (zinc finger and BTB domain containing 20)
- ZNF236 (zinc finger protein 236)
